Gene set: small ribosomal subunit
Species: Homo sapiens
Database: Harmonizome dataset GO Cellular Component Annotations 2025
Description: The smaller of the two subunits of a ribosome. (Gene Ontology, GO_0015935)
Link: http://amigo.geneontology.org/amigo/term/GO:0015935
Set type: cellular component
Association: gene-cellular component associations from curated gene annotations
Measurement: association by literature curation

Genes (42):
- RPS21 (ribosomal protein S21)
- RPS20 (ribosomal protein S20)
- RPS27A (ribosomal protein S27a)
- DHX29 (DExH-box helicase 29)
- RPSA (ribosomal protein SA)
- RPS15 (ribosomal protein S15)
- RPS24 (ribosomal protein S24)
- RPS3 (ribosomal protein S3)
- RPS7 (ribosomal protein S7)
- RPS19 (ribosomal protein S19)
- RPS18 (ribosomal protein S18)
- RPS17 (ribosomal protein S17)
- EIF2A (eukaryotic translation initiation factor 2A)
- RPS4Y2 (ribosomal protein S4 Y-linked 2)
- RPS27 (ribosomal protein S27)
- RPS14 (ribosomal protein S14)
- RPS28 (ribosomal protein S28)
- RPS15A (ribosomal protein S15a)
- RPS26 (ribosomal protein S26)
- RPS9 (ribosomal protein S9)
- RPS10 (ribosomal protein S10)
- RPS2 (ribosomal protein S2)
- RPS4X (ribosomal protein S4 X-linked)
- RPS25 (ribosomal protein S25)
- RPS3A (ribosomal protein S3A)
- RPS27L (ribosomal protein S27 like)
- RPS4Y1 (ribosomal protein S4 Y-linked 1)
- RPS11 (ribosomal protein S11)
- RPS12 (ribosomal protein S12)
- DDX3X (DEAD-box helicase 3 X-linked)
- FAU (FAU ubiquitin like and ribosomal protein S30 fusion)
- RPS6 (ribosomal protein S6)
- RPS29 (ribosomal protein S29)
- RPS8 (ribosomal protein S8)
- RPS5 (ribosomal protein S5)
- RPS16 (ribosomal protein S16)
- LARP4 (La ribonucleoprotein 4)
- RPSA2 (ribosomal protein SA 2)
- RACK1 (receptor for activated C kinase 1)
- RPS13 (ribosomal protein S13)
- MRPS6 (mitochondrial ribosomal protein S6)
- RPS23 (ribosomal protein S23)
